Gene set: Nodular nonsuppurative panniculitis
Species: Homo sapiens
Database: Enrichr library Rare Diseases AutoRIF Gene Lists
Set type: genes associated with a disease
Resource: https://amp.pharm.mssm.edu/geneshot/

Genes (26):
- ACE (angiotensin I converting enzyme)
- APP (amyloid beta precursor protein)
- BAD (BCL2 associated agonist of cell death)
- C2 (complement C2)
- C3 (complement C3)
- C4A (complement C4A (Chido/Rodgers blood group))
- CD4 (CD4 molecule)
- CHIA (chitinase acidic)
- FAS (Fas cell surface death receptor)
- FASLG (Fas ligand)
- GAN (gigaxonin)
- HLA-A (major histocompatibility complex, class I, A)
- HP (haptoglobin)
- ITCH (itchy E3 ubiquitin protein ligase)
- LAT (linker for activation of T cells)
- LEPR (leptin receptor)
- LPL (lipoprotein lipase)
- MAL (mal, T cell differentiation protein (MAL blood group))
- MANEA (mannosidase endo-alpha)
- NDP (norrin cystine knot growth factor NDP)
- PIP (prolactin induced protein)
- POMC (proopiomelanocortin)
- PTH (parathyroid hormone)
- RO60 (Ro60, Y RNA binding protein)
- STAM (signal transducing adaptor molecule)
- TNF (tumor necrosis factor)
